Lymphoid-primed multipotent progenitor cell(LMPP), Umbilical cord blood
Homo sapiens, CellMarker 2.0

Cell Ontology: CL:0000936
Papers: Single-cell analysis reveals the continuum of human lympho-myeloid progenitor cells. Nature immunology 2017 (PMID 29167569)
Tissue: Umbilical cord blood
Condition: normal

Marker genes (86):
- ADAM19 (ADAM metallopeptidase domain 19): single-cell sequencing (PMID 29167569)
- ALOX15B (arachidonate 15-lipoxygenase type B): single-cell sequencing (PMID 29167569)
- ANKRD44 (ankyrin repeat domain 44): single-cell sequencing (PMID 29167569)
- ARFGAP1 (ARF GTPase activating protein 1): single-cell sequencing (PMID 29167569)
- ASPRV1 (aspartic peptidase retroviral like 1): single-cell sequencing (PMID 29167569)
- B3GAT2 (beta-1,3-glucuronyltransferase 2): single-cell sequencing (PMID 29167569)
- BCLAF3 (BCLAF1 and THRAP3 family member 3): reported as CXorf23; single-cell sequencing (PMID 29167569)
- BNIP3P11 (BCL2 interacting protein 3 pseudogene 11): single-cell sequencing (PMID 29167569)
- C2orf92 (chromosome 2 open reading frame 92): reported as LINC01125; single-cell sequencing (PMID 29167569)
- CACNB4 (calcium voltage-gated channel auxiliary subunit beta 4): single-cell sequencing (PMID 29167569)
- CAPSL (calcyphosine like): single-cell sequencing (PMID 29167569)
- CD34 (CD34 molecule): single-cell sequencing (PMID 29167569)
- CD47 (CD47 molecule): single-cell sequencing (PMID 29167569)
- CDK9 (cyclin dependent kinase 9): single-cell sequencing (PMID 29167569)
- CLIP3 (CAP-Gly domain containing linker protein 3): single-cell sequencing (PMID 29167569)
- COBL (cordon-bleu WH2 repeat protein): single-cell sequencing (PMID 29167569)
- COL6A3 (collagen type VI alpha 3 chain): single-cell sequencing (PMID 29167569)
- CRAT (carnitine O-acetyltransferase): single-cell sequencing (PMID 29167569)
- CYTIP (cytohesin 1 interacting protein): single-cell sequencing (PMID 29167569)
- DENND11 (DENN domain containing 11): reported as KIAA1147; single-cell sequencing (PMID 29167569)
- DPYSL3 (dihydropyrimidinase like 3): single-cell sequencing (PMID 29167569)
- EBF1 (EBF transcription factor 1): single-cell sequencing (PMID 29167569)
- EDC4 (enhancer of mRNA decapping 4): single-cell sequencing (PMID 29167569)
- ETS1 (ETS proto-oncogene 1, transcription factor): single-cell sequencing (PMID 29167569)
- FCRL3 (Fc receptor like 3): single-cell sequencing (PMID 29167569)
- FGD6 (FYVE, RhoGEF and PH domain containing 6): single-cell sequencing (PMID 29167569)
- GAS7 (growth arrest specific 7): single-cell sequencing (PMID 29167569)
- GRAMD1B (GRAM domain containing 1B): reported as LINC01059; single-cell sequencing (PMID 29167569)
- GRB2 (growth factor receptor bound protein 2): single-cell sequencing (PMID 29167569)
- HERC4 (HECT and RLD domain containing E3 ubiquitin protein ligase 4): single-cell sequencing (PMID 29167569)
- ITPK1-AS1 (ITPK1 antisense RNA 1): single-cell sequencing (PMID 29167569)
- KCTD9 (potassium channel tetramerization domain containing 9): single-cell sequencing (PMID 29167569)
- KLHL6 (kelch like family member 6): single-cell sequencing (PMID 29167569)
- KLKB1 (kallikrein B1): single-cell sequencing (PMID 29167569)
- LAT2 (linker for activation of T cells family member 2): single-cell sequencing (PMID 29167569)
- LCAT (lecithin-cholesterol acyltransferase): single-cell sequencing (PMID 29167569)
- LDB2 (LIM domain binding 2): single-cell sequencing (PMID 29167569)
- LINC01359 (long independently transcribed non-coding RNA 1359): single-cell sequencing (PMID 29167569)
- LINC02910 (long intergenic non-protein coding RNA 2910): reported as C20orf197; single-cell sequencing (PMID 29167569)
- LRTM3 (leucine rich repeat transmembrane protein 3): single-cell sequencing (PMID 29167569)
- LY6G5C (lymphocyte antigen 6 family member G5C): single-cell sequencing (PMID 29167569)
- MIMS2 (mitochondrial inner membrane structural 2): single-cell sequencing (PMID 29167569)
- MMP28 (matrix metallopeptidase 28): single-cell sequencing (PMID 29167569)
- MTUS1 (microtubule associated scaffold protein 1): single-cell sequencing (PMID 29167569)
- MYO1G (myosin IG): single-cell sequencing (PMID 29167569)
- NKAIN2 (sodium/potassium transporting ATPase interacting 2): single-cell sequencing (PMID 29167569)
- NPL (N-acetylneuraminate pyruvate lyase): single-cell sequencing (PMID 29167569)
- OAS2 (2'-5'-oligoadenylate synthetase 2): single-cell sequencing (PMID 29167569)
- OXR1 (oxidation resistance 1): single-cell sequencing (PMID 29167569)
- PADI4 (peptidyl arginine deiminase 4): single-cell sequencing (PMID 29167569)
- PDE1A (phosphodiesterase 1A): single-cell sequencing (PMID 29167569)
- PLAGL2 (PLAG1 like zinc finger 2): single-cell sequencing (PMID 29167569)
- PLCXD2 (phosphatidylinositol specific phospholipase C X domain containing 2): single-cell sequencing (PMID 29167569)
- PPP2R3B (protein phosphatase 2 regulatory subunit B''beta): single-cell sequencing (PMID 29167569)
- PRAME (PRAME nuclear receptor transcriptional regulator): single-cell sequencing (PMID 29167569)
- PROB1 (proline rich basic protein 1): single-cell sequencing (PMID 29167569)
- PROM1 (prominin 1): single-cell sequencing (PMID 29167569)
- PROX2 (prospero homeobox 2): single-cell sequencing (PMID 29167569)
- PSPN (persephin): single-cell sequencing (PMID 29167569)
- PTGDR2 (prostaglandin D2 receptor 2): single-cell sequencing (PMID 29167569)
- PWRN1 (Prader-Willi region non-protein coding RNA 1): single-cell sequencing (PMID 29167569)
- QPRT (quinolinate phosphoribosyltransferase): single-cell sequencing (PMID 29167569)
- RNF103 (ring finger protein 103): single-cell sequencing (PMID 29167569)
- RNF213 (ring finger protein 213): single-cell sequencing (PMID 29167569)
- RNPEPL1 (arginyl aminopeptidase like 1): single-cell sequencing (PMID 29167569)
- RPGRIP1L (RPGRIP1 like): single-cell sequencing (PMID 29167569)
- RPL7P52 (ribosomal protein L7 pseudogene 52): single-cell sequencing (PMID 29167569)
- S100A8 (S100 calcium binding protein A8): single-cell sequencing (PMID 29167569)
- SGMS1-AS1 (SGMS1 antisense RNA 1): single-cell sequencing (PMID 29167569)
- SIGLEC17P (sialic acid binding Ig like lectin 17, pseudogene): single-cell sequencing (PMID 29167569)
- SLC22A17 (solute carrier family 22 member 17): single-cell sequencing (PMID 29167569)
- SNX10 (sorting nexin 10): single-cell sequencing (PMID 29167569)
- SSC4D (scavenger receptor cysteine rich family member with 4 domains): single-cell sequencing (PMID 29167569)
- ST3GAL5 (ST3 beta-galactoside alpha-2,3-sialyltransferase 5): single-cell sequencing (PMID 29167569)
- STK32B (serine/threonine kinase 32B): single-cell sequencing (PMID 29167569)
- STXBP5L (syntaxin binding protein 5L): single-cell sequencing (PMID 29167569)
- TARBP1 (tRNA guanosine 2 -O-methyltransferase TARBP1): single-cell sequencing (PMID 29167569)
- TRBV29-1 (T cell receptor beta variable 29-1): single-cell sequencing (PMID 29167569)
- TREML1 (triggering receptor expressed on myeloid cells like 1): single-cell sequencing (PMID 29167569)
- TRPM2 (transient receptor potential cation channel subfamily M member 2): single-cell sequencing (PMID 29167569)
- USP2 (ubiquitin specific peptidase 2): single-cell sequencing (PMID 29167569)
- VPS54 (VPS54 subunit of GARP complex): single-cell sequencing (PMID 29167569)
- ZFP36L2 (ZFP36 like 2 zinc finger CCCH-type): single-cell sequencing (PMID 29167569)
- ZKSCAN8 (zinc finger with KRAB and SCAN domains 8): single-cell sequencing (PMID 29167569)
- ZNF367 (zinc finger protein 367): single-cell sequencing (PMID 29167569)
- ZSWIM1 (zinc finger SWIM-type containing 1): single-cell sequencing (PMID 29167569)
